microRNA set: KRI1
Species: Homo sapiens
Database: miEAA, miRTarBase mature

microRNAs (12):
hsa-miR-4430, hsa-miR-181b-5p, hsa-miR-6499-3p, hsa-miR-3652, hsa-miR-103b, hsa-miR-504-3p, hsa-miR-122-5p, hsa-miR-143-5p, hsa-miR-7705, hsa-miR-124-3p, hsa-miR-3135b, hsa-miR-5698
